Organism: Danio rerio
Source: ZFIN single-gene phenotypes, by affected structure or process
Aspect: zebrafish anatomy

Genes whose perturbation gives this phenotype (1):
- gata3 (GATA binding protein 3): (fused with neurocranium anterior region) gata3<au42/au42> ZDB-PUB-210526-10

Phenotype: lateral basicapsular commissure
Cartilage that grows from the auditory capsule medially toward the anterior end of the parachordal cartilage to enclose the hyomandibular (facial) foramen. The lateral basicapsular commissure are paired.
Identifier: ZFA:0005888
Synonyms:  lateral  basicranial commissure
Parent terms: is a chondrocranium cartilage; part of neurocranium
